Organism: Homo sapiens
Source: Human Phenotype Ontology gene annotations

Genes with this phenotype in their diseases (3):
- DBH (dopamine beta-hydroxylase): orthostatic hypotension 1 (OMIM:223360)
- TBCK (TBC1 domain containing kinase): hypotonia, infantile, with psychomotor retardation and characteristic facies 3 (OMIM:616900, 6/8)
- DDC (dopa decarboxylase): aromatic L-amino acid decarboxylase deficiency (OMIM:608643)

Phenotype: Intermittent hypothermia
Episodes of reduced body temperature.
Identifier: HP:0005964
Synonyms: Intermittent abnormally low body temperature
Parent terms: is a Hypothermia
